Organism: Gallus gallus
Source: Gene Ontology annotations
Aspect: molecular function
Evidence codes: IEA electronic annotation; ISS sequence or structural similarity

Genes annotated directly (3):
- CLSPN (claspin): enables, IEA
- RAD51AP1 (RAD51 associated protein 1): enables, ISS; IEA
- SMC6 (structural maintenance of chromosomes 6): enables, IEA

Further genes annotated to more specific terms (26):
- ABL1 (ABL proto-oncogene 1, non-receptor tyrosine kinase)
- BLM (Bloom syndrome RecQ like helicase)
- FANCM (Fanconi anemia complementation group M)
- GEN1 (GEN1, Holliday junction 5' flap endonuclease)
- H1-0 (H1.0 H5 linker histone)
- HAND2 (heart and neural crest derivatives expressed 2)
- HMGA1 (high mobility group AT-hook 1)
- HMGA2 (high mobility group AT-hook 2)
- HMGB1 (high mobility group box 1)
- HMGB2 (high mobility group box 2)
- HMGB3 (high mobility group box 3)
- LOC101748706 (ATP-dependent DNA helicase Q4-like)
- MEF2C (myocyte enhancer factor 2C)
- MSH2 (mutS homolog 2)
- MSH6 (mutS homolog 6)
- NEIL3 (nei like DNA glycosylase 3)
- POT1 (protection of telomeres 1)
- RAD18 (RAD18, E3 ubiquitin protein ligase)
- RAD51B (RAD51 paralog B)
- RAD51C (RAD51 paralog C)
- RAD51D (RAD51 paralog D)
- TIPIN (TIMELESS interacting protein)
- WRN (Werner syndrome RecQ like helicase)
- XRCC2 (X-ray repair cross complementing 2)
- XRCC3 (X-ray repair cross complementing 3)
- YY2 (YY2 transcription factor)

GO term: DNA secondary structure binding
Binding to a DNA secondary structure element such as a four-way junction, a bubble, a loop, Y-form DNA, or a double-strand/single-strand junction.
Identifier: GO:0000217
Parent terms: is a DNA binding
Child terms with annotated genes: four-way junction DNA binding (16); Y-form DNA binding (4); bubble DNA binding (6); minor groove of adenine-thymine-rich DNA binding (5); D-loop DNA binding (5)
